Relations of Homo sapiens RABL6 in curated interaction databases, through Pathway Commons

RABL6 interacts with AATF (BioGRID) [PMID 31363146]; AATK (IntAct/BioGRID) [PMID 35384245]; AMTN (IntAct/BioGRID) [PMID 28514442]; AP3M1 (IntAct/BioGRID) [PMID 22863883, 28514442, 33961781]; AP3S1 (IntAct/BioGRID) [PMID 22863883, 28514442, 33961781]; ARF3 (BioGRID) [PMID 35844135]; ATG16L1 (BioGRID) [PMID 30196744]; ATG9A (BioGRID) [PMID 34369648]; BET1 (IntAct/BioGRID) [PMID 29568061]; BRCC3 (BioGRID) [PMID 35831314]; BRME1 (IntAct/BioGRID/HPRD) [PMID 16189514]; BUB1 (BioGRID) [PMID 26186194]; CALCOCO2 (IntAct/BioGRID/HPRD) [PMID 16189514]; CAPRIN1 (BioGRID) [PMID 35831314]; CCDC71 (BioGRID) [PMID 33961781]; CCNF (BioGRID) [PMID 36114006]; CDC42 (IntAct/BioGRID) [PMID 26496610]; CDKL5 (IntAct/BioGRID) [PMID 26186194, 28514442]; CENPJ (IntAct/BioGRID) [PMID 26638075]; CEP19 (IntAct/BioGRID) [PMID 26638075]; CFAP141 (BioGRID) [PMID 33961781]; CFTR (IntAct) [PMID 36012204]; CHD4 (IntAct/BioGRID) [PMID 30021884, 35831314]; CHST15 (IntAct/BioGRID) [PMID 26496610]; CLTA (BioGRID) [PMID 34079125].
RABL6 interacts with COG3 (BioGRID) [PMID 22863883]; CPSF2 (BioGRID) [PMID 35831314]; CTR9 (BioGRID) [PMID 22863883]; DAXX (BioGRID) [PMID 33961781]; DCAF15 (BioGRID) [PMID 31452512]; DLST (IntAct/BioGRID) [PMID 29128334]; DNAJC3 (IntAct/BioGRID) [PMID 30021884]; DPF2 (BioGRID) [PMID 35831314]; EMC2 (IntAct/BioGRID) [PMID 26496610]; EML4 (BioGRID) [PMID 35831314]; EP300 (BioGRID) [PMID 33742100]; EPB41L2 (BioGRID) [PMID 35831314]; EPS15 (BioGRID) [PMID 22863883]; FGFR4 (IntAct/BioGRID) [PMID 35384245]; GATAD2A (BioGRID) [PMID 35831314]; GBF1 (BioGRID) [PMID 22863883]; GOLGA3 (BioGRID) [PMID 35831314]; H1-4 (IntAct/BioGRID) [PMID 30021884]; HDGFL2 (BioGRID) [PMID 33961781]; HNRNPC (BioGRID) [PMID 35831314]; ID2 (IntAct/BioGRID) [PMID 28514442]; JMJD6 (IntAct/BioGRID) [PMID 28514442]; KAT5 (IntAct) [PMID 32814053]; KCNK3 (IntAct) [PMID 36012204]; KLK12 (BioGRID) [PMID 33961781].
RABL6 interacts with LAMP2 (BioGRID) [PMID 34079125]; LAMTOR1 (BioGRID) [PMID 34079125]; LINC02910 (BioGRID) [PMID 33961781]; LMO3 (IntAct) [PMID 32814053]; MAP1LC3B (BioGRID) [PMID 31006538]; MDFI (IntAct/BioGRID/HPRD) [PMID 16189514]; MDM2 (BioGRID) [PMID 23572512]; MED29 (BioGRID) [PMID 22939629]; MOV10 (BioGRID) [PMID 22658674]; MTA2 (BioGRID) [PMID 35831314]; MTUS2 (IntAct/BioGRID) [PMID 28514442]; MYH10 (BioGRID) [PMID 35831314]; MYH14 (BioGRID) [PMID 22863883]; MYL12A (BioGRID) [PMID 22863883]; NAF1 (IntAct/BioGRID) [PMID 26496610]; NF2 (IntAct) [PMID 28514442]; NKX3-1 (BioGRID) [PMID 18816836]; NR2C2 (BioGRID) [PMID 30463901]; NTRK1 (BioGRID) [PMID 25921289]; NTRK3 (IntAct/BioGRID) [PMID 35384245]; NUP85 (BioGRID) [PMID 22863883]; NXF1 (BioGRID) [PMID 22658674]; PACSIN3 (BioGRID) [PMID 35831314]; PARP1 (BioGRID) [PMID 35013556]; PDILT (BioGRID) [PMID 33961781].
RABL6 interacts with PEG10 (BioGRID) [PMID 34467244]; PLK2 (IntAct/BioGRID) [PMID 26186194, 28514442]; POLR3K (BioGRID) [PMID 33961781]; PPP1R12A (BioGRID) [PMID 35831314]; PPP4R3A (BioGRID) [PMID 35831314]; PRKCA (IntAct) [PMID 32814053]; PRKN (BioGRID) [PMID 35256949]; PRNP (IntAct/BioGRID) [PMID 29791485]; PRPF40A (BioGRID) [PMID 35831314]; PSMD3 (BioGRID) [PMID 35831314]; RAB11A (BioGRID) [PMID 34079125, 37232246]; RAB25 (BioGRID) [PMID 37232246]; RAB4A (BioGRID) [PMID 34079125]; RAB5A (IntAct/BioGRID) [PMID 26496610, 34079125]; RAB9A (BioGRID) [PMID 34079125]; RACGAP1 (IntAct/BioGRID) [PMID 26496610]; RBM25 (BioGRID) [PMID 35831314]; RBPMS (IntAct/BioGRID/HPRD) [PMID 16189514]; RIGI (BioGRID) [PMID 32513696]; RNF43 (BioGRID) [PMID 34702444]; RYBP (IntAct/BioGRID) [PMID 34316702]; SERBP1 (BioGRID) [PMID 28695742]; SERF2 (BioGRID) [PMID 33961781]; SETDB1 (IntAct) [PMID 32814053]; SLC34A2 (BioGRID) [PMID 33961781].
RABL6 interacts with SMARCA4 (BioGRID) [PMID 35831314]; SMARCA5 (BioGRID) [PMID 35831314]; SMARCC1 (BioGRID) [PMID 35831314]; SMARCC2 (BioGRID) [PMID 35831314]; SMC4 (BioGRID) [PMID 22863883]; SNRNP70 (BioGRID) [PMID 35831314]; SPINK7 (BIND/IntAct/BioGRID/HPRD) [PMID 12646258, 12970870]; SREK1IP1 (IntAct/BioGRID) [PMID 28514442]; STRN3 (BioGRID) [PMID 35831314]; STX6 (BioGRID) [PMID 34079125]; STX7 (BioGRID) [PMID 34079125]; TAGLN (IntAct) [PMID 32774160]; TENT4B (BioGRID) [PMID 26496610]; TGOLN2 (IntAct/BioGRID) [PMID 29568061]; TMA16 (IntAct/BioGRID) [PMID 28514442]; TMEM17 (IntAct/BioGRID) [PMID 26638075]; TOP3B (BioGRID) [PMID 35748872]; TP53 (BioGRID) [PMID 23572512]; TRIM67 (BioGRID) [PMID 36215168]; TUBA1B (BioGRID) [PMID 35831314]; TUBB3 (BioGRID) [PMID 35831314]; UQCRB (BioGRID) [PMID 26186194]; USP15 (BioGRID) [PMID 35831314]; USP47 (BioGRID) [PMID 35831314]; VPS33B (BioGRID) [PMID 29778605].
RABL6 interacts with XPO1 (BioGRID) [PMID 26673895]; YWHAG (IntAct) [PMID 32814053]; ZNF684 (IntAct/BioGRID) [PMID 28514442]; ZRANB1 (BioGRID) [PMID 35944360]; ZWINT (IntAct/BioGRID) [PMID 26496610].